Disease: mosaic variegated aneuploidy syndrome 2
Species: Homo sapiens
Database: Alliance of Genome Resources disease annotations
Description: A mosaic variegated aneuploidy syndrome that is characterized by slowly before and after birth and typically normal head size and that has material basis in homozygous or compound heterozygous mutation in the CEP57 gene on chromosome 11q21.
Identifier: DOID:0080142
Synonyms: CEP57-RELATED CONDITION; MVA2
Parent terms: is a autosomal recessive disease; is a mosaic variegated aneuploidy syndrome
Evidence codes: IAGP association of genotype and phenotype

Associated genes (1):
- CEP57 (centrosomal protein 57): implicated, IAGP
